GO term: protein histidyl modification to diphthamide
Species: Macaca mulatta
Database: Gene Ontology annotations
Description: The modification of peptidyl-histidine to 2'-(3-carboxamido-3-(trimethylammonio)propyl)-L-histidine, known as diphthamide, found in translation elongation factor EF-2. The process occurs in eukaryotes and archaea but not eubacteria.
Identifier: GO:0017183
Synonyms: peptidyl-diphthamide anabolism from peptidyl-histidine; peptidyl-diphthamide biosynthetic process from peptidyl-histidine; peptidyl-diphthamide formation from peptidyl-histidine; peptidyl-diphthamide synthesis from peptidyl-histidine
Parent terms: is a protein modification process
Aspect: biological process
Evidence codes: IBA biological aspect of ancestor; IEA electronic annotation

Genes annotated directly (6):
- DPH1 (diphthamide biosynthesis 1): involved in, IEA; IBA
- DPH6 (diphthamine biosynthesis 6): involved in, IEA; IBA
- DPH7 (diphthamide biosynthesis 7): involved in, IBA; IEA
- DPH2 (diphthamide biosynthesis 2): involved in, IEA; IBA
- DPH5 (diphthamide biosynthesis 5): involved in, IEA
- DPH3 (diphthamide biosynthesis 3): involved in, IBA; IEA
